schistosomiasis
Mus musculus, Alliance of Genome Resources disease annotations

A parasitic helminthiasis infectious disease that involves infection of the intestine, urinary tract, skin, liver and spleen caused by multiple species of the trematode fluke of the genus Schistosoma. The symptoms include fever, chills, nausea, abdominal pain, diarrhea, malaise, myalgia, liver and spleen enlargement, rash and hematuria.

Identifier: DOID:1395
Synonyms: bilharziases; Bilharziasis; Katayama Fever; schistosomiases
Parent terms: is a fasciolopsiasis
Child terms with annotated genes: intestinal schistosomiasis (7); urinary schistosomiasis (5)
Evidence codes: IEA electronic annotation

Associated genes (5):
- Bud31 (BUD31 homolog): marker via orthology, IEA based on Bud31 (Rno)
- H2-Eb1 (histocompatibility 2, class II antigen E beta): implicated via orthology, IEA based on HLA-DRB1 (Hsa)
- H2-Eb2 (histocompatibility 2, class II antigen E beta2): implicated via orthology, IEA based on HLA-DRB1 (Hsa)
- Krt18 (keratin 18): marker via orthology, IEA based on KRT18 (Hsa)
- Serpinf1 (serine (or cysteine) peptidase inhibitor, clade F, member 1): implicated via orthology, IEA based on SERPINF1 (Hsa)

Further genes annotated to more specific terms (12):
Cd1d1, Cd1d2, Cd86, Ctla4, H2-Aa, Ihh, Il13, Il33, Il5, Mir223, Pdcd1, Stat6
